Set: PMC9772558-mmc1.xlsx-CoIP With RAF1 In Huh7-Gene RAF1
Species: Homo sapiens
Database: Enrichr library Rummagene kinases
Study: PMC9772558
Set type: gene sets mined from supplementary tables of open-access papers
Resource: https://rummagene.com/

Genes (1022):
ANXA4, EMD, DLAT, EIF2AK2, APOB, TSR1, GZF1, GNL2, HAX1, NAPA, HAL, CLIP1, SRSF2, SMU1, HSPA14, GAS2L3, DHCR7, UPF2, NPLOC4, SNRPF, FN1, SSR4, SNIP1, LAMC1, FXR1,
MED1, YTHDF3, USO1, SRP68, HSPB1, LARP4B, LDHA, FRG1, TMEM97, PRKRIP1, THOC2, SMARCAL1, PDLIM5, PARD6B, TMED1, TAF1B, CEP85, GRSF1, P4HA1, EEFSEC, LSG1, CHTOP, PLEC, GEMIN4, DLG5,
LACTB, GOLGA2, ADD3, PGRMC2, HACD3, CORO1B, CDC16, MYL12A, EIF2B1, TAF1C, A2M, SUPT16H, RSL1D1, EHHADH, ISOC1, DDX52, TMED4, TAF10, PRPF38B, THAP11, RBM42, DIDO1, CHD2, RPP30, NPM3,
FBXO24, KBTBD8, TRNAU1AP, PA2G4, BUD31, VRK3, DDX31, P4HB, AKAP17A, DLST, COL18A1, XRCC6, FTL, ARHGAP5, AP3M1, FBXL6, LARP1B, VDAC3, RBM27, RBM7, IBTK, TRMT61A, LRRFIP1, RBM15B, STAT1,
BMS1, NUMA1, RAN, RBM19, TEFM, RPP38, MIDEAS, MX2, PRPF39, LRRC40, HARS1, SF3A1, LIN28B, FAM120A, AGO2, VIM, ATP6V1G1, SPTAN1, ATP1A1, AKR1C2, MED31, LLPH, MTPAP, PLOD1, TMPO,
WDR33, CNOT1, CHMP4BP1, SMARCC1, GGCX, CGN, SSRP1, LAMP1, AIMP1, NOL7, BHLHA15, GTF2I, MYH11, PLD3, MYO1B, ATP1B1, RACGAP1, RBMX, SPECC1L, PHF10, CMSS1, CA3, FXR2, AP2A2, CAPZA2,
CTCF, RAB7A, TRA2A, RDX, SRP14, RCN2, CPNE1, HSPH1, VSNL1, CNBP, HARS2, SEC23A, PRR11, DDX46, SIPA1L3, TMED9, RIF1, LOX, RBMX2, NOP58, AIFM1, NKTR, HADHB, TRIP12, EDF1,
KRT6B, AGPS, NOP16, WRN, PABPC3, RDH10, QPCTL, NOL11, PPHLN1, GTF2E2, TMA16, S100A10, VAPB, TCAF1, TBC1D8B, RRP1, DBR1, THOC7, FLOT1, CLTB, TECR, SSR3, KNOP1, PRKCI, BRIX1,
ACIN1, PATL1, CEP170, CSTA, SRPK2, HMGN1, SPATS2L, PECR, AMBP, AP2M1, AFP, EEF1G, PWP1, AGTPBP1, FLNA, EEF2, TNRC6A, NDUFS3, SMAD9, HABP4, RAB2A, CTNND1, PCBP2, NUMB, MPRIP,
PYCR1, SRSF10, OSBPL3, CCNK, IPO9, TIAL1, TKT, RBM45, LSM14B, MAGT1, CDC40, DRG2, NOP56, NMNAT1, DHX16, PPP1CB, RCC1, TPM3, SEC13, MARCKS, FLG2, CSNK1G1, TCP1, STRAP, CAPRIN1,
TRIM25, STAU2, TXNDC5, HDLBP, DHX57, DSP, CPSF7, TMEM237, ARCN1, FABP1, DSG1, DOCK7, VIRMA, WRAP53, YTHDF1, FAM120C, GATAD2A, NUBPL, RACK1, SMARCB1, PHF2, KEAP1, DPP4, MATR3, CSNK2A2,
ITIH2, EEF1A1P5, TLN1, PINX1, TAX1BP1, ANXA2P2, ITPA, RAB1B, SERBP1, ADH1B, TJP1, PHB2, FBL, TPX2, SAP18, MYL12B, IKBIP, HSP90AB3P, RNF41, PRKD3, LSM14A, PRDX4, DUSP11, RAP2A, RAMACL,
CTSC, SNW1, GCLM, AHCY, ANKZF1, PAXBP1, CPSF6, FEN1, NAMPT, COPB1, ANXA5, CHD4, TRPM1, PDIA5, GPATCH4, TRMT6, ELAVL1, AP3B1, UNC45A, AHR, RBM47, DAB1, PABPC4, SNRPB, HP1BP3,
CSNK2A1, VRK2, PGAM5, SAE1, LAS1L, REPS1, VDAC1, TFCP2, TP53, HERC2, DRG1, ZNG1A, TRIR, RAB14, NAP1L1, NRAS, GDF15, REXO4, PFDN2, STRBP, DHX37, UPF3B, RNPS1, NOP2, SNRNP70,
PCNA, KRT6C, SOD1, CEP78, YTHDF2, PEG10, SRSF7, VIL1, TBC1D10B, SDC1, GFPT1, RRP8, STOM, PPIG, SF3B1, NOC4L, PCDHAC2, CPNE8, NACA, SHMT2, FARSA, CSNK2B, FMNL2, LBR, AK4,
PPIL1, RBM34, SRP19, DECR2, AP2B1, LYAR, CSNK2A3, NCBP1, SNRPB2, WDR6, VCP, TNIK, CCT5, CHD1L, CPSF2, CC2D1A, AKAP9, STMN2, MSI1, SF3B6, SNRPD1, ILF2, RBM14-RBM4, ILF3, NGDN,
SECISBP2L, RAB6A, AKR1C1, COQ8A, SNRPD2, PLS3, LAMP2, SBSN, RIOX2, ADH1A, NSA2, AFF4, NUSAP1, RBM26, AIP, A1CF, MAP3K20, EEF1A1, ITIH3, RAP1BL, PHF6, PTBP3, CD2BP2, PARP12, ISG20L2,
MOV10, MTDH, THOC6, VAPA, FTH1, RTCB, TRPT1, AP1B1, COMMD3-BMI1, COPA, PIGK, THRAP3, SUGP2, SPATS2, MTA2, SRPK1, AHNAK, AGL, CKB, SELENOH, NXF1, KDM5A, YBX3, LSM12, OTUD4,
WFS1, SEC62, U2AF2, GBF1, KHSRP, GPI, DDX20, RBM28, RBM3, AIMP2, NIFK, CSNK1D, DDX10, ZNF451, DHX15, CSE1L, MYO1E, NONO, AKAP17BP, FLRT3, SNAP23, PRRC2B, CUL1, ZNF326, EBP,
SLC25A3, FMR1, PSPC1, DYNC1H1, MAZ, DNMT1, ARHGDIA, RPP25L, RRS1, SNU13, TTF1, BMI1, KRT35, KARS1, PCBP1, FAM91A1, MORC2, AKAP8, PHF5A, FKBP11, CYB5R3, RAB6C, VWA8, RFC3, UACA,
STX8, ERAL1, DDX18, MCAT, NOL6, KPNA3, GEMIN2, LARP1, SF3B5, CEP350, GPC3, KRT77, TUT7, WDR36, TRMT10C, EWSR1, PRMT1, PARD3, LYZ, RIOX1, SPTBN1, PUF60, EIF2B4, SRSF8, LUC7L3,
KANSL3, XAB2, SERPINB12, CHD3, CWC15, COL2A1, CRBN, RAB5A, PHC2, PPIB, DNTTIP1, IREB2, PHF3, NEMF, CKAP4, AKR1C4, MCRIP2, RFC4, DCUN1D3, SART3, WIPF2, SQSTM1, RAB21, RPS6KA3, KNSTRN,
TPI1, RRBP1, DDX23, NSUN2, EIF2AK4, TPM2, SMARCA4, PQBP1, PCM1, NAT10, GAPDH, PHGDH, FBXO2, SERPINE1, SKP1, TASP1, XRCC5, WDR76, IGF2BP3, SRRM1, TBK1, CLTC, RPL34, PCSK6, MAP7D1,
IQGAP2, PABPC1, SRRT, AATF, MYH14, A4GALT, ERP29, MPLKIP, PRKRA, KLHL12, CLIC1, PARP1, ESYT1, TOX4, RAMAC, PPAN-P2RY11, TNRC6B, PTCD3, METTL13, AKR1C3, TIMM50, TPM1, GLYR1, GCN1, CPSF4,
EIF4G1, RPL30, CCDC106, MRTO4, SF1, SVIL, COPG1, GPATCH11, NKRF, GTPBP10, RSBN1L, NXT2, RALY, CEBPZ, TEX10, HSPA9, TRIM3, SEC63, MYH9, TSLIG3A, TRIM71, CHMP1A, LRRFIP2, HADHA, POP5,
MYL6, PPP1R10, RPLP1, RAC1, C5, RAI14, SFSWAP, NUCLEOLIN, ELP1, RBM5, ALDH18A1, DCAF7, COIL, ANKRD17, NUP93, GATA4, RBM4B, PRPF40A, TAF9, PBRM1, EBNA1BP2, RAB1C, HSP90AB1, SMARCA5, DROSHA,
CLTA, PAK1IP1, MT-CO2, ANXA2, RTRAF, CEBPA, RC3H2, MARK2, MKI67, SNRPD3, ANXA6, SMARCD1, PLD1, PURB, WDR74, CKAP2L, PSIP1, DCP2, RAP1B, AP3D1, CFL1, TADA2B, NPEPPS, ZNF574, ACLY,
LRRC47, NOL9, VTN, ALYREF, RUVBL2, CLINT1, PPP1CC, ARF1, GPKOW, APTX, RRP1B, ADH1C, CHMP2A, CCDC86, PPIL4, TARBP2, FTSJ3, TUFM, ZNG1C, DEK, FARP1, ETFB, CDC42BPA, WBP11, CCDC124,
TAF15, NCBP3, RAB10, PCK2, MYL6B, CTNNB1, RAD23B, ZNG1E, RUVBL1, SEC16A, RBPMS, MED19, DICER1, ESCO2, CTSA, CEP131, CBX8, FBXO30, EPHA2, PDCD7, LZTS2, MRM1, PACSIN3, WDR43, ARHGEF2,
MTCL2, SLX9, SMN2, PHAX, TSLIG3B, UMPS, POP1, RBM17, SRSF5, PLOD2, SUCLA2, DDX21, CGGBP1, TARDBP, LTV1, VEZF1, DENR, RPL15, CCDC59, GTPBP1, RALA, UPF1, NUFIP2, MRGBP, IGF2BP1,
DAZAP1, ARL1, ANK2, RBM15, NCBP2L, SH3BGRL3, RAB6D, SON, G3BP2, CHMP4B, AP2A1, RRP15, DDX41, PRDX5, XPC, TAF3, FOXK2, TJP2, SMARCC2, CBX3, PRDX6, THOC1, SPTY2D1, RPA1, SCAF4,
TRPM2, SNX33, EEF1A2, WDR5, CDC42BPB, SLC25A5, RRP7A, AK4P3, FKBP3, TMEM33, MARK3, PYM1, PRPF19, THOC5, SF3B2, MYBBP1A, SMARCE1, IGF2BP2, MED27, MACROH2A1, PKP2, MARF1, GNB1, FIP1L1, WDR3,
TCOF1, VDAC2, SNRNP40, PCNP, CBX2, LRRC59, G3BP1, THOC3, COPE, CTNNA2, RFC2, OBSL1, SPOUT1, PRRC2C, NUDT21, CAVIN1, ZCCHC17, SUCLG1, BUB3, PSMC4, ALDOA, CPSF1, ATP13A1, TOP1, POGZ,
CETN2, BUD23, CSDE1, LARP7, ERCC3, PABPN1, EHD1, SH3BGRL2, RPL21, ACSL4, CLASP1, U2AF1, AFDN, RBM25, PIP, CLPX, PTRH1, COL14A1, MDH2, SETX, DIRAS2, ATP6V1A, DDX27, RAB8A, TCERG1,
MYH13, PPFIA1, MRPL43, TAGLN2, PRP4K, HDAC2, TOE1, NRP1, FAM111A, RHEB, MEX3C, RAB43, SMARCA1, RFC1, ITGAV, PSMB6, COL5A2, TRIM56, CCDC77, RIOK2, RPS23, SRSF11, UHRF1, PDIA3, RBM14,
SMCHD1, LUC7L, CDC20, TMEM263, ICAM1, DDX6, DKK1, ACTR3, PIMREG, PSMA8, MYH10, GPATCH2, HELZ2, STON2, ITGB1, SRSF1, ZNG1B, LMO7, CPEB4, RSBN1, IPO7, LARP4, CPM, SEC24C, MAGED2,
ERLIN1, PLRG1, PDCD11, NMT1, MAN2A2, S100A8, RARS1, AAK1, RCL1, YLPM1, DENND1A, RPL14, ATP2B4, EP400, NPM1, CDK12, LRRC8A, TFG, UQCRC2, SSB, RALBP1, REPIN1, CIRBP, CCT8, NOM1,
KRT1, MED20, NCBP2, CENPV, EEF1D, NELFE, PHC3, SRFBP1, ARF4, SRPRA, NOSTRIN, RBMS1, DSG2, ENO1, SHC3, SRP9, MX1, PAWR, MCM3AP, TPM4, WDR12, PTBP1, LENG8, PKM, SEC16B,
MOGS, RHOC, MAK16, WWP2, CDK13, RPS19BP1, FASN, PRDX3, CHD7, ERH, NUP205, COL11A1, THYN1, ZNG1F, YBX1, MRM3, PPAN, NDUFA10, PES1, LUC7L2, RPL7, SMNDC1, NME1, FLII, SNRPE,
FBXO46, KRT6A, IQSEC1, XTBD1, NOL10, FARSB, TAF12, PC, ALKBH5, KRI1, MRPS33, ETFA, TMOD1, FBXO11, BLVRB, BOP1, ECHS1, PRPF8, TGM2, WDR82, PIK3C2A, AP2S1, SMN1, LGALS8, RRP7BP,
SLC25A1, INTS11, LUZP1, KLF16, MARCKSL1, NFX1, TAF1D, SRSF9, OLA1, NME4, PRPF6, CCDC47, TAOK1, STARD9, PDZD11, RAE1, PURA, AHCTF1, LMNB1, POP7, RRAGD, SRPRB
